Organism: Homo sapiens
Source: Harmonizome dataset DISEASES Experimental Gene-Disease Association Evidence Scores 2025
Set type: disease
Association: gene-disease associations by integrating evidence from experimental studies
Measurement: genetic association by data aggregation from genome-wide association and other genetic association studies

Genes (519):
HLA-DQB2, HLA-DQA2, HLA-DRB1, HLA-DQA1, TLR10, TLR1, FAM114A1, TLR6, IL33R, IL36R, IL18R1, EMSY, LRRC32, KLF3, SMAD3, AAGAB, IL7R, CAPSL, ADAD1, SPEF2, IL2, IL33, UGT3A1, CLEC16A, RAD50,
ITGB8, TSLP, WDR36, POU2F1, CREG1, CD247, RORA, IL2RA, PFKFB3, RBM17, IL15RA, IL18RAP, KIF3A, IL4, IL13, MPHOSPH9, BACH2, GAL3ST2, DTYMK, CRTC3, ING5, D2HGDH, PDCD1, IQGAP1, NEU4,
ATG4B, ACTR1A, SUFU, FCER1G, APOA2, B4GALT3, ADAMTS4, UFC1, PPOX, PCP4L1, NIT1, PFDN2, NR1I3, SDHC, DEDD, USP21, TOMM40L, NDUFS2, SMARCE1, KRT222, CCR7, KRT24, HLA-B, ATXN2, LPP,
PSMB8, PSMB9, TAP1, ZNF774, TAP2, HLA-DOB, FBXL15, CUEDC2, GBF1, PSD, NFKB2, SLC68A1, PTTG1, SLU7, ATP10B, BOLL, PLCL1, IL21, JAZF1, CCNI2, SEPTIN8, CEBPA, SLC7A10, LRP3, WDR88,
NFKB1, MANBA, OBP2B, MED22, SURF1, RPL7A, SURF6, SURF4, SURF2, BCL6, EYA2, CXCR5, DDX6, BCL9L, SLC39A8, MYO1A, ZBTB39, STAT6, NAB2, LRP1, TAC3, NEMP1, CDK2AP1, SBNO1, RUNX3,
CLIC4, SH2B3, IKZF4, RAB5B, SUOX, RPS26, PMEL, ERBB3, CDK2, HLA-C, GSDMA, ZPBP2, IKZF3, LRRC3C, ORMDL3, GSDMB, MYC, PLB1, FOSL2, BABAM2, BTG4, LAYN, SIK2, SLC45A1, RERE,
GLB1, CCR4, ILDR1, TMPPE, SLC15A2, EAF2, IQCB1, LTK, TYRO3, RPAP1, NDUFAF1, RTF1, ITPKA, RAD51B, THEM4, THEM5, MRPL9, TDRKH, LINGO4, C2CD4D, RORC, OAZ3, RIIAD1, SPPL3, TTC33,
MCCD1, MICB, DDX39B, ATP6V1G2, HLA-DRB5, DGKA, PYM1, FLG2, FLG, HRNR, ARFRP1, ZGPAT, RTEL1, GMEB2, TNFRSF6B, SLC2A4RG, LIME1, FOXO1, STMN3, ZBTB46, C6orf15, PSORS1C1, RANBP6, ZNF217, TSHZ2,
BRAP, NUSAP1, HLA-DOA, TAX1BP1, PXYLP1, RASA2, ZBTB38, SPRY4, NDFIP1, CCHCR1, TCF19, PSORS1C2, POU5F1, DAW1, CCL20, RAD54L2, RBM15B, MANF, DCAF1, RCOR1, TRAF3, TNFSF4, ETS1, UBE2Q1, SHE,
IL6R, TDRD10, GNPDA1, CRTAP, IQCH, FBXO45, PIGX, NRROS, CEP19, WDR53, CAMK4, MED24, CSF3, PSMD3, THRA, ATP9A, IL5, NFATC2, COQ10B, RFTN2, HSPD1, MOB4, HSPE1, SF3B1, SPOUT1,
ZDHHC12, ENDOG, KYAT1, ZER1, PKN3, SET, SPTAN1, TBC1D13, ACADS, MLEC, UNC119B, CLIP1, B3GNT4, IL31, VPS33A, HSD17B4, LRRC43, TNFAIP8, MLXIP, DIABLO, TNFAIP3, MSX1, STX18, HLA-DPA1, BRD2,
COL11A2, HLA-DMA, HLA-DMB, HLA-DPB1, MRPS31, ZNF365, SMTNL2, SPNS2, ALOX15, GGT6, PELP1, MYBBP1A, MED11, ARRB2, GSAP, CCDC146, TNFSF11, AKAP11, TRIM8, ARL3, SPHKAP, TESPA1, NEUROD4, MUCL1, ARHGAP15,
KYNU, HLA-A, IL27, EIF3C, AQP2, AQP5, FAIM2, SULT1A2, NPIPB8, NUPR1, AQP6, SGF29, SULT1A1, RACGAP1, C18orf54, STARD6, POLI, SLC25A46, TMEM232, AHI1, THEMIS, PTPRK, H3C4, H1-1, H1-4,
H1-2, H4C1, H2AC6, H4C2, H2BC3, H4C4, H4C3, H2BC5, H2AC4, H2AC7, H3C1, H1-6, HFE, B4GAT1-DT, H2BC7, H2BC4, NT5DC4, IL1B, IL1A, CKAP2L, IL37, NSMCE1, IL21R, IL4R, BNC2,
SLC4A2, TMUB1, TRAF1, AGAP3, NOS3, PSMD5, ASIC3, KCNH2, FBXW2, C5, ABCB8, FASTK, CDK5, PAK2, ATG9B, PHF19, TNFRSF11A, RELCH, RPTN, S100A11, TCHH, TCHHL1, FOXA1, CLEC4F, PRKCQ,
SPSB1, RUNX1, FIGLA, H6PD, ADD2, CD207, VAX2, SOCS1, PRM3, PRM2, PRM1, TNP2, RMI2, SCAMP5, INPP5D, NEU2, ATG16L1, PRMT2IP, PPCDC, TTC27, IRF1, SLC22A5, FIBP, AP5B1, SNX32,
CTSW, OVOL1, EFEMP2, RNASEH2C, KAT5, MUS81, CFL1, ZNF652, ELAC1, SMAD4, MEX3C, NEK6, LHX2, PSMB7, MIIP, TNFRSF8, MFN2, TNFRSF1B, ABCB5, ABCB9, TRIM40, PPP1R11, PITPNM2, BNIP5, PNPLA1,
COMMD9, TRIM31, TNFSF8, TRAF6, RNF39, ETV7, ARHGEF16, OGFOD2, PRDM16, TNC, TGFBR1, COL15A1, PRR5L, KCTD20, ARL6IP4, PXT1, NEGR1, CSF2RB, IP6K3, MLN, REL, TST, PAPOLG, UQCC2, PUS10,
NCF4, LEMD2, MPST, GPATCH1, PANK4, TNFRSF14, ZBTB10, MMEL1, PLCH2, TTC34, PRXL2B, HES5, KLF5, PIBF1, TCF7, VDAC1, PPP2CA, SKP1, OTULINL, OTULIN, ANKH, SMCO1, ARHGAP27, MAP3K14, PLEKHM1,
CD200R1L, CD200R1, UPK2, FOXR1, MYL6, PA2G4, MYL6B, RPL41, ZC3H10, ESYT1, AKR1E2, RYBP, CARD11, BATF3, NSL1, ATF3, MUC22, MUC21, SFTA2, MUCL3, CEP57, FAM76B, CBLN1, SNX31, DLG1,
ANKRD46, PHF5A, TEF, ACO2, TOB2, FERD3L, PSMA6, NFKBIA, ZNF776, ZNF552, ZNF551, ZNF587B, ZSCAN4, ZNF154, ZNF586, ZNF211, ZNF671, TM9SF2, UBAC2

Gene list: Rhinitis
A upper respiratory infectious disease which involves irritation and inflammation of the mucous membrane of the nose due to viruses, bacteria or irritants. The inflammation results in generation of excessive amounts of mucus leading to runny nose, as well as nasal congestion and post-nasal drip. (Human Disease Ontology, DOID_4483)
